IgE receptor activity
Bos taurus, Gene Ontology annotations

Combining with an immunoglobulin of the IgE isotype via the Fc region, and transmitting the signal from one side of the membrane to the other to initiate a change in cell activity.

Identifier: GO:0019767
Parent terms: is a immunoglobulin receptor activity
Aspect: molecular function
Evidence codes: IBA biological aspect of ancestor; IEA electronic annotation

Genes annotated directly (2):
- FCER1G (Fc epsilon receptor Ig): enables, IEA; IBA
- FCGR3A (Fc fragment of IgG, low affinity IIIa, receptor (CD16a)): enables, IEA
